Organism: Homo sapiens
Source: Enrichr library Rummagene transcription factors
Set type: gene sets mined from supplementary tables of open-access papers
Resource: https://rummagene.com/

Genes (40):
- BMAL2 (basic helix-loop-helix ARNT like 2)
- BRME1 (break repair meiotic recombinase recruitment factor 1)
- CALCA (calcitonin related polypeptide alpha)
- CT45A1 (cancer/testis antigen family 45 member A1)
- CT45A10 (cancer/testis antigen family 45 member A10)
- CT45A2 (cancer/testis antigen family 45 member A2)
- CT45A3 (cancer/testis antigen family 45 member A3)
- CT45A5 (cancer/testis antigen family 45 member A5)
- CT45A6 (cancer/testis antigen family 45 member A6)
- CT45A7 (cancer/testis antigen family 45 member A7)
- CT45A8 (cancer/testis antigen family 45 member A8)
- CT45A9 (cancer/testis antigen family 45 member A9)
- CTAG1A (cancer/testis antigen 1A)
- CTAG1B (cancer/testis antigen 1B)
- CXCL10 (C-X-C motif chemokine ligand 10)
- DOC2A (double C2 domain alpha)
- FOSL1 (FOS like 1, AP-1 transcription factor subunit)
- GJB6 (gap junction protein beta 6)
- GRM5 (glutamate metabotropic receptor 5)
- HENMT1 (HEN methyltransferase 1)
- HEPHL1 (hephaestin like 1)
- ICAM5 (intercellular adhesion molecule 5)
- MAGEA10 (MAGE family member A10)
- MAGEA11 (MAGE family member A11)
- MAGEA3 (MAGE family member A3)
- MAGEA4 (MAGE family member A4)
- MAGEA6 (MAGE family member A6)
- MAGEA8 (MAGE family member A8)
- MAGEA9 (MAGE family member A9)
- MAGEA9B (MAGE family member A9B)
- MRTO4 (MRT4 homolog, ribosome maturation factor)
- MSLN (mesothelin)
- NPTX2 (neuronal pentraxin 2)
- POU6F2 (POU class 6 homeobox 2)
- RIBC2 (RIB43A domain with coiled-coils 2)
- SIX4 (SIX homeobox 4)
- SOX12 (SRY-box transcription factor 12)
- SPHK1 (sphingosine kinase 1)
- STPG3 (sperm-tail PG-rich repeat containing 3)
- SYT12 (synaptotagmin 12)

Gene list: PMC5352183-oncotarget-08-624-s006.xlsx-Table S10-27 TP53-MSN Genes Concurrent In At Least Five Different Cancer Types TP53
Study: PMC5352183
